Compound: BRD4780
Species: Homo sapiens
Database: Probes & Drugs

Targets (6):
- KMT2A (lysine methyltransferase 2A): biochemical pActivity 5.45
- CYP1A2 (cytochrome P450 family 1 subfamily A member 2): biochemical pActivity 4.5
- CYP3A4 (cytochrome P450 family 3 subfamily A member 4): biochemical pActivity 4.8
- MEN1 (menin 1): biochemical pActivity 5.45
- CYP2D6 (cytochrome P450 family 2 subfamily D member 6 (gene/pseudogene)): biochemical pActivity 4.5
- TSHR (thyroid stimulating hormone receptor): biochemical pActivity 4.5
